Transcription factor: HSFX2 (heat shock transcription factor family, X-linked 2)
Species: Homo sapiens
Database: ChEA3 tissue library, heart
Content: genes co-expressed with the factor in samples of this tissue

Co-expressed genes (300):
DNAJC19P9, CBY3, USP41P, CLEC5A, ANKRD2, KCNH4, BRS3, CTSW, C6orf141, BRD9P2, LCN6, IGHD, THNSL2, MRPS18A, ADAMTSL5, AVPR2, POLR2J, RP11-216L13.16, FLNC, RNF208, WBP2, TCN2, SLC22A7, ERHP1, C6orf136,
ZNF358, DCXR, TRIM54, IGLV2-18, EIF4EBP3, NKX2-8, CSDC2, CCDC107, HINT2, GALNT17, MRPL24, CCDC116, TMEM120A, FIZ1, LCN10, EXOC3L1, LRRC20, KANK3, NRTN, PSMD8, FAHD2CP, SMIM29, ATG4D, MRPL41, EEFSEC,
PCBP4, FBXW4, ZNF763, PRPF40B, ABTB1, ZNF865, FASTK, ZNF541, B3GNT8, MYPOP, MRPL38, TCF15, RP11-570P14.1, CCDC63, CYSTM1, AMBN, RP11-56B16.2, MRPL23, FBXW5, OGDH, HMGN2P17, ZER1, SOX18, CLTB, ENTPD6,
NRL, GGTLC3, USF2, AZGP1, RPS4XP22, NDUFB7, CFC1B, VAMP2, CHCHD10, CLEC3B, PTPRCAP, CA4, FAHD2B, INPP5K, SIGIRR, KRT8P8, GLI4, HSPB2-C11orf52, CYB5R1, FBRSL1, PLXNB1, CDK18, IKBKG, ACOT1, HAPLN2,
HSPB6, BCL7B, F8A1, PAM16, AL513523.1, AL513523.2, BORCS6, HMGN2P3, HIGD1B, NHERF2, GPA33, TUSC2, MPND, DMAC2, TBC1D25, MRPL12, MMP23B, ST3GAL3, MACROD1, POLR2I, RILP, MAF1, SLC28A1, DNAI1, ZNF524,
DUSP26, CTDSP1, RPS12P21, AIP, SLC30A2, DHRS4L2, BCAT2, SLC25A42, CIAO2B, AC009133.23, ENKD1, NUDT8, GAS2L1, PNPLA2, HOGA1, NAA38, NDUFA7, HAX1, DOK7, PKN3, CRIP3, COX6A2, PDCD1, MZT2B, SH2D3C,
PNMT, ATP5F1D, A4GALT, DMPK, PPP1R3G, PREB, PRADC1, NDUFA11, IZUMO4, PRR14, NDUFS3, CDK2AP2, MRPL40, NDUFA13, EFHD1, RAB11B, NDUFB10, KCNAB2, SNRNP25, TMEM198B, FXYD1, RPP25L, SLC25A11, NDUFB8, PACSIN3,
ZNF768, EFNA1, SLC35A4, RANGRF, CCND3, TAFAZZIN, SSNA1, ACTR1B, ULK3, NDUFA8, COMTD1, CTF1, AURKAIP1, HSPA12B, ARL2-SNX15, IQSEC2, SELENOW, SLC25A28, TNFSF12, ARAF, GPSM3, LAMTOR1, GSK3A, FBXL15, FLOT1,
SPSB3, MARCHF2, SLC16A5, GYS1, DYNC2I2, ECHS1, ATP5MC1, TMEM109, ZFTRAF1, NDUFB11, COX4I1, ECH1, TPSB2, DGCR6L, ZNF784, PFDN6, PADI4, CFAP77, TLE5, INTS11, GPIHBP1, NENF, TMEM164, RP11-771F20.1, AGER,
AGPAT1, WDR45, TMEM185A, ACADS, NDUFS8, PHF1, RPL12P38, CDIP1, PSMC3, TUBA4A, ADAM15, SRF, LPCAT3, VPS4A, VPS28, SDR39U1, TBC1D17, LIMS2, HDAC11, IGSF21, FXR2, HSD17B10, PCBD1, MICOS13, UBE2QL1,
LYL1, RP11-641D5.1, SGCA, CLDN5, SIRT3, MRPL10, CNTNAP4, BCKDK, MZT2A, MFGE8, TST, SF3B5, SYNDIG1, MRPS24, GADD45GIP1, ITPK1, YJU2B, HYAL2, SLC26A9, SGTA, SLX9, PTGES2, SNRPFP1, NR1H2, IVD,
SPATA24, DYNLL2, HSPB2, SNN, PPP1R12C, MARCHF9, ACSS1, MSRB2, TINAGL1, CRYL1, SRPK3, BSG, GIPC3, GPSM1, TAMALIN, RNF167, TNS2, SURF1, C11orf68, MAP1LC3A, CUEDC2, HTRA3, RP4-635E18.9, TMEM127, MCRIP1
